Organism: Gallus gallus
Source: Gene Ontology annotations
Aspect: biological process
Evidence codes: IEA electronic annotation

Genes annotated directly (1):
- PMS2: involved in, IEA

GO term: meiotic mismatch repair
A system for the identification and correction of base-base mismatches, small insertion-deletion loops, and regions of heterology that are present in duplex DNA formed with strands from two recombining molecules. Correction of the mismatch can result in non-Mendelian segregation of alleles following meiosis.
Identifier: GO:0000710
Parent terms: is a mismatch repair; is a meiosis I cell cycle process
